FAM178B (Homo sapiens): relations recorded in MSigDB transcription factor motif sets

FAM178B has its expression controlled by FOXO4; JUN; REPIN1.